Relations of Homo sapiens CLDN17 in MSigDB transcription factor motif sets, through Pathway Commons

CLDN17 has its expression controlled by AR; JUN; LEF1; PRRX2; TLX2; VSX1; ZEB1.